positive regulation of plasminogen activation (GO:0010756)
Mus musculus, miEAA, GO Annotations indirect mature

microRNAs (2):
mmu-miR-190a-5p, mmu-miR-124-3p
